Organism: Homo sapiens
Source: Gene Ontology annotations
Aspect: molecular function
Evidence codes: IDA direct assay; ISS sequence or structural similarity

Genes annotated directly (6):
- OSBPL11 (oxysterol binding protein like 11): contributes to, IDA (part of phospholipid transfer to membrane; occurs in endoplasmic reticulum-trans-Golgi network membrane contact site; has input 3-sn-phosphatidyl-L-serine(1-); has input 1-phosphatidyl-1D-myo-inositol 4-phosphate(3-); has output 3-sn-phosphatidyl-L-serine(1-)) PMID:39106189
- OSBPL9 (oxysterol binding protein like 9): contributes to, IDA (part of phospholipid transfer to membrane; occurs in endoplasmic reticulum-trans-Golgi network membrane contact site) PMID:36853333; IDA (part of phospholipid transfer to membrane; occurs in endoplasmic reticulum-endosome membrane contact site; has input 3-sn-phosphatidyl-L-serine(1-); has input 1-phosphatidyl-1D-myo-inositol 4-phosphate(3-); has output 3-sn-phosphatidyl-L-serine(1-)) PMID:39106189; IDA (part of phospholipid transfer to membrane; occurs in endoplasmic reticulum-trans-Golgi network membrane contact site; has input 3-sn-phosphatidyl-L-serine(1-); has input 1-phosphatidyl-1D-myo-inositol 4-phosphate(3-); has output 3-sn-phosphatidyl-L-serine(1-)) PMID:39106189 | enables, IDA PMID:36853333
- OSBPL8 (oxysterol binding protein like 8): contributes to, IDA (part of intermembrane phospholipid transfer; occurs in endoplasmic reticulum-plasma membrane contact site; has input 3-sn-phosphatidyl-L-serine(1-); has input 1-phosphatidyl-1D-myo-inositol 4-phosphate(3-); has output 3-sn-phosphatidyl-L-serine(1-)) PMID:26206935
- OSBPL5 (oxysterol binding protein like 5): contributes to, IDA (part of intermembrane phospholipid transfer; occurs in endoplasmic reticulum-plasma membrane contact site; has input 3-sn-phosphatidyl-L-serine(1-); has input 1-phosphatidyl-1D-myo-inositol 4-phosphate(3-); has output 3-sn-phosphatidyl-L-serine(1-)) PMID:26206935
- OSBPL10 (oxysterol binding protein like 10): contributes to, IDA (part of phospholipid transfer to membrane; occurs in endoplasmic reticulum-trans-Golgi network membrane contact site) PMID:36853333; IDA (part of phospholipid transfer to membrane; occurs in endoplasmic reticulum-endosome membrane contact site; has input 3-sn-phosphatidyl-L-serine(1-); has input 1-phosphatidyl-1D-myo-inositol 4-phosphate(3-); has output 3-sn-phosphatidyl-L-serine(1-)) PMID:39106189 | enables, IDA PMID:36853333
- OSBPL6 (oxysterol binding protein like 6): enables, ISS (part of intermembrane phospholipid transfer; occurs in endoplasmic reticulum-plasma membrane contact site; occurs in brain)

Complexes and other annotated entities (1):
- OSBPL9 (oxysterol binding protein like 9): contributes to, IDA (part of phospholipid transfer to membrane; occurs in endoplasmic reticulum-trans-Golgi network membrane contact site) PMID:36853333; IDA (part of phospholipid transfer to membrane; occurs in endoplasmic reticulum-endosome membrane contact site; has input 3-sn-phosphatidyl-L-serine(1-); has input 1-phosphatidyl-1D-myo-inositol 4-phosphate(3-); has output 3-sn-phosphatidyl-L-serine(1-)) PMID:39106189; IDA (part of phospholipid transfer to membrane; occurs in endoplasmic reticulum-trans-Golgi network membrane contact site; has input 3-sn-phosphatidyl-L-serine(1-); has input 1-phosphatidyl-1D-myo-inositol 4-phosphate(3-); has output 3-sn-phosphatidyl-L-serine(1-)) PMID:39106189 | enables, IDA PMID:36853333

GO term: phosphatidylserine-phosphatidylinositol-4-phosphate exchange activity
Catalysis of the reaction: a 1,2-diacyl-sn-glycero-3-phospho-(1D-myo-inositol 4-phosphate)(out) + a 1,2-diacyl-sn-glycero-3-phospho-L-serine(in) = a 1,2-diacyl-sn-glycero-3-phospho-(1D-myo-inositol 4-phosphate)(in) + a 1,2-diacyl-sn-glycero-3-phospho-L-serine(out). This reaction results in the exchange of phosphatidylserine (PS) for phosphatidylinositol-4-phosphate (PI(4)P) between membranes.
Identifier: GO:0160270
Parent terms: is a phosphatidylserine transfer activity; is a lipid exchange activity
